Gene set: Hypertension
Species: Homo sapiens
Database: Harmonizome dataset GWAS Catalog SNP-Phenotype Associations
Link: https://www.ebi.ac.uk/gwas/search?query=Hypertension
Set type: phenotype
Association: gene-phenotype associations by manual GWAS curation
Measurement: genetic association by data aggregation from genome-wide association and other genetic association studies

Genes (15):
ZNF831, ATP2B1, UMOD, ARHGAP42, BAG6, HFE, PLCE1, CACNB2, MOV10, SLC39A8, FES, MSRA, LOC102723576, NR2F2-AS1, BMPR1B
